# mitotic recombination: decreased (aflatoxin B1)

Organism: Saccharomyces cerevisiae S288C
Source: Saccharomyces Genome Database phenotype annotations

Genes whose perturbation gives this phenotype (1):
- CSM2 (Csm2p): null, classical genetics, increased sensitivity to aflatoxin B1 (AFB1) in cells expressing human CYP1A2, resulting in metaboli PMID:32994210

Parent terms: is a mitotic recombination: decreased
